negative regulation of cardiac muscle contraction
Bos taurus, Gene Ontology annotations

Any process that stops, prevents, or reduces the frequency, rate or extent of cardiac muscle contraction.

Identifier: GO:0055118
Parent terms: is a negative regulation of heart contraction; is a negative regulation of striated muscle contraction; is a regulation of cardiac muscle contraction
Regulates: negatively regulates cardiac muscle contraction
Aspect: biological process
Evidence codes: IEA electronic annotation; ISS sequence or structural similarity

Genes annotated directly (1):
- ZC3H12A (zinc finger CCCH-type containing 12A): involved in, ISS; IEA
